terminal filament
Drosophila melanogaster, FlyBase phenotype annotations (phenotypic class, or the anatomical structure affected)

Anterior most region of the germarium, forming the tip. It contains a group of terminal filament somatic cells. Only the most posterior cells contact the germline stem cells.

Identifier: FBbt:00004901
Parent terms: is a female-specific anatomical entity; is a multicellular structure; part of germarium

Genes whose perturbation gives this phenotype (12):
- bab1 (bric a brac 1): bab1<P>; bab1<P> PMID:7601303; bab1<PR24> PMID:7867498
- bab2 (bric a brac 2): bab2<E6> PMID:11973274
- Cul2 (Cullin 2): Cul2<EY09124> PMID:21869472
- en (engrailed): en<E> (somatic clone) PMID:17013875
- InR (Insulin-like receptor): InR<E19> (prepupal stage) PMID:23022298
- Lmx1a (LIM homeobox transcription factor 1 alpha): Lmx1a<Δ1> (pupal stage) PMID:29615466; Lmx1a<Δ1> (adult stage) PMID:29615466; Lmx1a<Δ1> (late third instar larval stage) PMID:29615466
- mod(mdg4) (modifier of mdg4): mod(mdg4)<03852> PMID:8978055
- pum (pumilio): pum<04277> PMID:10471709
- RanBPM (Ran-binding protein M): RanBPM<ΔN> PMID:18762575; RanBPM<Δ> PMID:18762575
- tj (traffic jam): tj<PL3> (prepupal stage) PMID:28542174; tj<PL3> (ectopic) PMID:14578908; tj<PL3> (adult stage) PMID:28542174; 1 more
- tsr (twinstar): tsr<ntf> (heat sensitive) PMID:11175754
- usp (ultraspiracle): usp<3> PMID:9716721
